H2AC20 (Homo sapiens): relations recorded in MSigDB transcription factor motif sets

H2AC20 has its expression controlled by CREB1; MAZ; PAX4; POU2F1; STAT5A; TBP.